GO term: vesicle coat assembly
Species: Gallus gallus
Database: Gene Ontology annotations
Description: A protein coat is added to the vesicle to form the proper shape of the vesicle and to target the vesicle for transport to its destination.
Identifier: GO:0006901
Synonyms: vesicle coating
Parent terms: is a vesicle organization; part of vesicle budding from membrane
Child terms with annotated genes: Golgi transport vesicle coating (2); COPII vesicle coat assembly (8)
Aspect: biological process
Evidence codes: IEA electronic annotation

Genes annotated directly (1):
- AP3D1 (adaptor related protein complex 3 delta 1 subunit): involved in, IEA

Further genes annotated to more specific terms (10):
- ARFGAP2 (ADP ribosylation factor GTPase activating protein 2)
- CUL3 (cullin 3)
- GBF1 (golgi brefeldin A resistant guanine nucleotide exchange factor 1)
- LRRK2 (leucine rich repeat kinase 2)
- MAPK15 (mitogen-activated protein kinase 15)
- PDCD6 (programmed cell death 6)
- PEF1 (penta-EF-hand domain containing 1)
- PREB (prolactin regulatory element binding)
- SEC16A (SEC16 homolog A, endoplasmic reticulum export factor)
- TFG (TRK-fused gene)
